microRNA set: TYW3
Species: Homo sapiens
Database: miEAA, NPInter mature

microRNAs (64):
- hsa-miR-1197
- hsa-miR-135a-5p
- hsa-miR-135b-3p
- hsa-miR-141-3p
- hsa-miR-142-3p
- hsa-miR-15b-5p
- hsa-miR-16-1-3p
- hsa-miR-18a-3p
- hsa-miR-190a-5p
- hsa-miR-190b-5p
- hsa-miR-195-3p
- hsa-miR-197-3p
- hsa-miR-200a-5p
- hsa-miR-205-3p
- hsa-miR-2054
- hsa-miR-21-3p
- hsa-miR-219a-5p
- hsa-miR-27a-3p
- hsa-miR-27b-3p
- hsa-miR-28-3p
- hsa-miR-29b-1-5p
- hsa-miR-301b-3p
- hsa-miR-3130-3p
- hsa-miR-3146
- hsa-miR-3147
- hsa-miR-323a-3p
- hsa-miR-328-3p
- hsa-miR-33a-3p
- hsa-miR-340-5p
- hsa-miR-346
- hsa-miR-361-3p
- hsa-miR-371a-3p
- hsa-miR-378a-3p
- hsa-miR-378b
- hsa-miR-378c
- hsa-miR-382-5p
- hsa-miR-384
- hsa-miR-409-5p
- hsa-miR-422a
- hsa-miR-424-5p
- hsa-miR-425-3p
- hsa-miR-4263
- hsa-miR-429
- hsa-miR-4297
- hsa-miR-4328
- hsa-miR-466
- hsa-miR-4676-3p
- hsa-miR-489-3p
- hsa-miR-493-3p
- hsa-miR-494-3p
- hsa-miR-495-3p
- hsa-miR-497-3p
- hsa-miR-499a-3p
- hsa-miR-501-3p
- hsa-miR-502-5p
- hsa-miR-503-3p
- hsa-miR-543
- hsa-miR-548v
- hsa-miR-5590-3p
- hsa-miR-5688
- hsa-miR-603
- hsa-miR-613
- hsa-miR-943
- hsa-miR-944
